Phenotype: chemical compound accumulation: increased (5-diphospho-1D-myo-inositol pentakisphosphate)
Species: Saccharomyces cerevisiae S288C
Database: Saccharomyces Genome Database phenotype annotations
Parent terms: is a chemical compound accumulation: increased

Genes whose perturbation gives this phenotype (7):
- DDP1 (polyphosphatase DDP1): null, classical genetics PMID:15561716; null, classical genetics, levels of 5-PP-InsP5 (IP7) increased by an average of 7.0 fold relative to wt PMID:26828065
- KCS1 (inositol polyphosphate kinase KCS1): overexpression, homozygous diploid, low nitrogen (SLAD), elevated levels of 5PP-InsP5 relative to wt under conditions of low nitrogen availability PMID:29939992; unspecified, homozygous diploid, low nitrogen, elevated levels of 5PP-InsP5, the predominant form of InsP7 in yeast, relative to wt, during nitroge PMID:38224949
- KSS1 (mitogen-activated serine/threonine-protein kinase KSS1): null, homozygous diploid, low nitrogen (SLAD), elevated levels of the InsP7 isoform 5PP-InsP5 relative to wt under conditions of low nitrogen avail PMID:29939992
- OCA5 (Oca5p): null, classical genetics, significant increase in the concentration of 5-InsP7 relative to wt with a 4.2-fold increase in the  PMID:36758548
- SIW14 (putative tyrosine protein phosphatase SIW14): null, classical genetics, levels of 5-PP-InsP5 (IP7) increased by an average of 6.5 fold relative to wt PMID:26828065; null, homozygous diploid, low nitrogen (SLAD), elevated levels of the InsP7 isoform 5PP-InsP5 relative to 1PP-InsP5 under conditions of low nitroge PMID:29939992
- SNF1 (AMP-activated serine/threonine-protein kinase catalytic subunit SNF1): null, homozygous diploid, low nitrogen (SLAD), elevated levels of the InsP7 isoform 5PP-InsP5 relative to wt under conditions of low nitrogen avail PMID:29939992; null, homozygous diploid, low nitrogen, elevated levels of 5PP-InsP5, the predominant form of InsP7 in yeast, relative to wt, during nitroge PMID:38224949
- VIP1 (inositol polyphosphate kinase VIP1): null, classical genetics, levels of 5-PP-InsP5 (IP7) increased by an average of 4.0 fold relative to wt PMID:26828065; null, homozygous diploid, low nitrogen (SLAD), very large increase in the levels of the InsP7 isoform 5PP-InsP5 relative to wt under conditions of  PMID:29939992; reduction of function, homozygous diploid, low nitrogen (SLAD), marked increase in the levels of InsP7 isoform 5PP-InsP5 relative to 1PP-InsP5, under conditions of  PMID:29939992; 1 more
